Organism: Homo sapiens
Source: Enrichr library Rare Diseases GeneRIF Gene Lists
Set type: genes associated with a disease
Resource: https://www.ncbi.nlm.nih.gov/gene/about-generif

Genes (47):
AP1M1, ATP6V0A4, ATP6V0E2, ATP6V1B1, ATP6V1H, ATP8B1, CA12, CA14, CA2, CA4, CASR, CLCN7, CLDN16, COPG1, COQ9, CST3, CTNS, CUL3, FBXL4, FGF23, GYPA, IGK, JAG1, KIF3B, MT-ATP6,
MT-TL1, NOTCH2, OCRL, PRDX6, SLC12A7, SLC22A13, SLC26A1, SLC26A6, SLC2A2, SLC34A3, SLC4A1, SLC4A1AP, SLC4A4, SLC9A2, SLC9A3, SLC9A8, TALDO1, TMEM139, UQCC1, UQCC2, VDR, VIPAS39

Gene list: Renal tubular acidosis
